Organism: Danio rerio
Source: ZFIN single-gene phenotypes, by affected structure or process
Aspect: zebrafish anatomy

Genes whose perturbation gives this phenotype (2):
- fgf20a (fibroblast growth factor 20a): (bone resorption increased occurrence) fgf20a<zp3/zp3> (AB) ZDB-PUB-140102-8; (ossification involved in bone remodeling decreased occurrence) fgf20a<zp3/zp3> (AB) ZDB-PUB-140102-8
- gnptab (N-acetylglucosamine-1-phosphate transferase subunits alpha and beta): (ossification decreased occurrence) WT + MO1-gnptab ZDB-PUB-150926-4; (decreased amount) WT + MO1-gnptab ZDB-PUB-150926-4

Further genes annotated to more specific terms (102):
- duk
- bka
- scxa (scleraxis bHLH transcription factor a)
- shox (shox homeobox)
- slc10a7 (solute carrier family 10 member 7)
- fgfr3 (fibroblast growth factor receptor 3)
- fgf10a (fibroblast growth factor 10a)
- unm_t30462
- acvr2aa (activin A receptor type 2Aa)
- nkx3-2 (NK3 homeobox 2)
- plcb3 (phospholipase C, beta 3 (phosphatidylinositol-specific))
- mef2ca (myocyte enhancer factor 2ca)
- polr1d (RNA polymerase I and III subunit D)
- b3gat3 (beta-1,3-glucuronyltransferase 3 (glucuronosyltransferase I))
- jag1b (jagged canonical Notch ligand 1b)
- prdm16 (PR domain containing 16)
- col11a2 (collagen, type XI, alpha 2)
- sox9a (SRY-box transcription factor 9a)
- rfc2 (replication factor C (activator 1) 2)
- mecom (MDS1 and EVI1 complex locus)
- sox9b (SRY-box transcription factor 9b)
- unm_t30734
- unm_t30464
- unm_t30356
- cfdp1 (chromatin remodeling protein CFDP1)
- ostn (osteocrin)
- unm_t30354
- atp2b1a (ATPase plasma membrane Ca2+ transporting 1a)
- sp7 (Sp7 transcription factor)
- panx3 (pannexin 3)
- fgf8a (fibroblast growth factor 8a)
- crocc2 (ciliary rootlet coiled-coil, rootletin family member 2)
- unm_t31259
- ids (iduronate 2-sulfatase)
- rnf2 (ring finger protein 2)
- wls (Wnt ligand secretion mediator)
- msmo1 (methylsterol monooxygenase 1)
- pax9 (paired box 9)
- unm_mh18
- gpr137ba (G protein-coupled receptor 137Ba)
- unm_t30364
- chd7 (chromodomain helicase DNA binding protein 7)
- stat3 (signal transducer and activator of transcription 3 (acute-phase response factor))
- nucleolin (nucleolin multifunctional protein)
- gpc4 (glypican 4)
- unm_t30539
- unm_t30634
- unm_t30620
- slc35b2 (solute carrier family 35 member B2)
- unm_t30619
- itpr1b (inositol 1,4,5-trisphosphate receptor, type 1b)
- unm_t30635
- uxs1 (UDP-glucuronate decarboxylase 1)
- polr1c (RNA polymerase I and III subunit C)
- hand2 (heart and neural crest derivatives expressed 2)
- unm_t30363
- kat2b (lysine acetyltransferase 2B)
- edn1 (endothelin 1)
- kat2a (lysine acetyltransferase 2A)
- hes4 (hes family bHLH transcription factor 4)
- rfc5 (replication factor C (activator 1) 5)
- notch2 (notch receptor 2)
- gper1 (G protein-coupled estrogen receptor 1)
- skib (SKI proto-oncogene b)
- gdf11 (growth differentiation factor 11)
- trpm7 (transient receptor potential cation channel, subfamily M, member 7)
- ahr2 (aryl hydrocarbon receptor 2)
- hamp (hepcidin antimicrobial peptide)
- gba1 (glucosylceramidase beta 1)
- sbds (SBDS ribosome maturation factor)
- unm_tft72
- ptch1 (patched 1)
- pou3f3b (POU class 3 homeobox 3b)
- ext2 (exostosin glycosyltransferase 2)
- unm_t30609
- ewsr1a (EWS RNA binding protein 1a)
- alx3 (ALX homeobox 3)
- acvr2ba (activin A receptor type 2Ba)
- brpf1 (bromodomain and PHD finger containing, 1)
- pth1a (parathyroid hormone 1a)
- rspo2 (R-spondin 2)
- rmrp
- fosab (Fos proto-oncogene, AP-1 transcription factor subunit b)
- sox32 (SRY-box transcription factor 32)
- cyp26b1 (cytochrome P450 family 26 subfamily B member 1)
- nomo (nodal modulator)
- furina (furin, paired basic amino acid cleaving enzyme a)
- shoc2 (SHOC2 leucine rich repeat scaffold protein)
- lrp5 (low density lipoprotein receptor-related protein 5)
- hdac4 (histone deacetylase 4)
- emx2 (empty spiracles homeobox 2)
- grem2b (gremlin 2, DAN family BMP antagonist b)
- ccn2a (cellular communication network factor 2a)
- tgfb3 (transforming growth factor, beta 3)
- unm_t30463
- bum
- clcn7 (Cl-/H+ antiporter 7)
- sumf1 (sulfatase modifying factor 1)
- tgfb2 (transforming growth factor, beta 2)
- rspo3 (R-spondin 3)
- ihha (Indian hedgehog signaling molecule a)
- unm_t31535

Phenotype: dermatocranium
Anatomical cluster that is part of the cranium and composed of dermally derived bones.
Identifier: ZFA:0000863
Synonyms: dermal bone cranium
Parent terms: is a anatomical cluster; part of cranium
Child terms with annotated genes: dentary (18); opercle (62); maxilla (22); subopercle (1); nasal bone (4); infraorbital (2); anguloarticular (4); branchiostegal ray (31); parietal bone (4); frontal bone (5); parasphenoid (29); premaxilla (5); pterotic (1); ectopterygoid (3); entopterygoid (13); interopercle (1); supraorbital bone (5); kinethmoid bone (4)
